# stil (stand still)

Organism: Drosophila melanogaster
Source: ChIP-Atlas target genes
Method: ChIP-seq peaks within 1 kb of the transcription start site, averaged over public experiments; at most 1,000 genes are listed

Genes ranked by mean peak score (197):
ORY His4:CG33909 His4:CG33905 His4:CG33903 His4:CG33901 His4:CG33889 His4:CG33887 His4:CG33885 His4:CG33883 His4:CG31611 His3:CG33866 His3:CG33863 His3:CG33860 His3:CG33857 His3:CG33854 His3:CG33851 His3:CG33848 His3:CG33845 His3:CG33842 His3:CG33839 His3:CG33836 His3:CG33833 His3:CG33830 His3:CG33827 His3:CG33824
His3:CG33821 His3:CG33818 His3:CG33815 His3:CG33812 His3:CG33809 His3:CG33806 His3:CG33803 His3:CG31613 CG44774 CG3544 CG43798 His1:CG33813 His1:CG31617 CG44666 Muc30E His2B:CG33910 His2B:CG33902 CG43711 His2B:CG17949 His2A:CG33808 His2B:CG33876 His2B:CG33874 His2B:CG33872 His2A:CG33859 His2A:CG33856
His2A:CG33853 qin Muc26B His2B:CG33904 His2B:CG33898 His2B:CG33896 His2B:CG33894 His2B:CG33892 His2B:CG33890 His2B:CG33868 His2A:CG33865 His2A:CG33862 His2A:CG33850 His2A:CG33847 His2A:CG33844 His2A:CG33841 His2A:CG33838 His2A:CG33835 His2A:CG33832 Ubi-p63E SteXh:CG42398 His1:CG33864 His1:CG33849 His1:CG33846 His1:CG33843
His1:CG33840 His1:CG33837 Hk His1:CG33801 His1:CG33861 His1:CG33858 His1:CG33855 heph Obp18a Muc68E His2B:CG33908 His2B:CG33906 His2B:CG33900 His2B:CG33888 His2B:CG33886 His2B:CG33884 His2B:CG33880 His2B:CG33878 His2B:CG33870 His2B:CG33882 His1:CG33852 His1:CG33807 His1:CG33804 Act5C His1:CG33834
His1:CG33831 His1:CG33828 His1:CG33825 His1:CG33822 His1:CG33819 His1:CG33816 His1:CG33810 His4:CG33899 His4:CG33897 His4:CG33895 His4:CG33893 His4:CG33891 His2A:CG33829 His2A:CG33826 His2A:CG33823 His2A:CG33820 His2A:CG33817 His2A:CG33814 His2A:CG31618 Sgs1 Hsp70Ba Maf1 CG45487 CG9799 CG32816
Or2a phr CG30383 Ugt303B3 CG45492 CG45490 CG13473 CG32795 w CG32750 CG34002 Ste:CG33246 Ste:CG33245 Ste:CG33244 Ste:CG33239 Eig71Ee anox SLIRP1 CG11151 Cyp6a14 sn png CG46026 AGO2 CG43861
CG17574 PGRP-LC GlcAT-P Hsp70Ab Hsp70Aa RpS8 CG15514 His4:CG33881 His4:CG33879 His4:CG33877 osp CG11951 CG32243 CG11357 bin3 Ttc7 scrib plum nej CG14692 sgll CG2993 ssp3 Dyro CG18284
l(2)gl e(y)3 Rcd-1 CG42674 fuss CG6912 CG3984 CG31176 Flad2 CG15317 raw CG42788 skd CG7465 klhl10 CG3987 Rrp40 Eno Cp36 orion Adk3 CG42514
